Relations of Homo sapiens OR5A1 in curated interaction databases, through Pathway Commons

OR5A1 interacts with SRPK2 (IntAct) [PMID 23602568].